Organism: Macaca mulatta
Source: Gene Ontology annotations
Aspect: biological process
Evidence codes: IEA electronic annotation

Genes annotated directly (1):
- GATA4 (GATA binding protein 4): involved in, IEA

Further genes annotated to more specific terms (3):
- DCHS1 (dachsous cadherin-related 1)
- NOTCH1 (notch receptor 1)
- ZFPM1 (zinc finger protein, FOG family member 1)

GO term: atrioventricular valve formation
The developmental process pertaining to the initial formation of the atrioventricular valve from unspecified parts. This process begins with the specific processes that contribute to the appearance of the discrete structure and ends when the structural rudiment is recognizable.
Identifier: GO:0003190
Synonyms: AV valve formation
Parent terms: is a heart valve formation; part of atrioventricular valve morphogenesis
Child terms with annotated genes: mitral valve formation (3); tricuspid valve formation (1)
